Set: mkrn1
Organism: Homo sapiens
Source: Harmonizome dataset GeneRIF Biological Term Annotations
Set type: biological term
Association: gene-biological term associations from literature-supported statements describing functions of genes
Measurement: association by literature curation
makorin ring finger protein 1. This gene encodes a protein that belongs to a novel class of zinc finger proteins. The encoded protein functions as a transcriptional co-regulator, and as an E3 ubiquitin ligase that promotes the ubiquitination and proteasomal degradation of target proteins. The protein encoded by this gene is thought to regulate RNA polymerase II-catalyzed transcription. Substrates for this protein's E3 ubiquitin ligase activity include the capsid protein of the West Nile virus and the catalytic subunit of the telomerase ribonucleoprotein. This protein controls cell cycle arrest and apoptosis by regulating p21, a cell cycle regulator, and the tumor suppressor protein p53. Pseudogenes of this gene are present on chromosomes 1, 3, 9, 12 and 20, and on the X chromosome. Alternative splicing results in multiple transcript variants encoding different isoforms. [provided by RefSeq, Apr 2014] (NCBI Entrez Gene Database, 23608)

Genes (3):
- CDKN1A (cyclin dependent kinase inhibitor 1A)
- MKRN1 (makorin ring finger protein 1)
- TP53 (tumor protein p53)
